Organism: Mus musculus
Source: miEAA, miRWalk GO mature

microRNAs (5):
mmu-miR-149-5p, mmu-miR-181a-5p, mmu-miR-24-3p, mmu-miR-297a-5p, mmu-miR-30e-5p

microRNA set: GO1900006 positive regulation of dendrite development
